Organism: Candida albicans SC5314
Source: Gene Ontology annotations
Aspect: molecular function
Evidence codes: IBA biological aspect of ancestor; IGI genetic interaction; IPI physical interaction; ISS sequence or structural similarity

Genes annotated directly (1):
- GPR1 (Gpr1p): enables, IGI with CGD:CAL0006538 PMID:15302825; IPI with CGD:CAL0006538 PMID:15302825; ISS PMID:15302825; ISS PMID:12794933; 1 more

Further genes annotated to more specific terms (2):
- STE2
- STE3 (Ste3p)

GO term: G protein-coupled receptor activity
Combining with an extracellular signal and transmitting the signal across the membrane by activating an associated G-protein; promotes the exchange of GDP for GTP on the alpha subunit of a heterotrimeric G-protein complex.
Identifier: GO:0004930
Synonyms: G protein coupled receptor activity; G protein linked receptor activity; G-protein coupled receptor activity; G-protein linked receptor activity; GPCR activity; ligand-dependent GPCR activity
Parent terms: is a transmembrane signaling receptor activity
Child terms with annotated genes: G protein-coupled peptide receptor activity (2); pheromone receptor activity (2)
